Disease: acute myeloid leukemia
Species: Homo sapiens
Database: GenCC gene-disease validity submissions
Identifier: MONDO:0018874

Genes (11):
- ANKRD26 (ankyrin repeat domain 26): strong (autosomal dominant, Genomics England PanelApp)
- CBFB (core-binding factor subunit beta): limited (unknown, Labcorp Genetics (formerly Invitae)) PMID:12434152 PMID:15566413
- CEBPA (CCAAT enhancer binding protein alpha): moderate (autosomal dominant, Ambry Genetics); definitive (autosomal dominant, ClinGen) PMID:1391942 PMID:10397723; strong (autosomal dominant, Genomics England PanelApp); strong (autosomal dominant, Labcorp Genetics (formerly Invitae)) PMID:1391942 PMID:7565736; 1 more
- CHEK2 (checkpoint kinase 2): moderate (autosomal dominant, Genomics England PanelApp)
- ETV6 (ETS variant transcription factor 6): limited (unknown, Ambry Genetics); strong (autosomal dominant, Genomics England PanelApp)
- GATA2 (GATA binding protein 2): strong (autosomal dominant, Genomics England PanelApp)
- RTEL1 (regulator of telomere elongation helicase 1): moderate (autosomal dominant, Genomics England PanelApp); moderate (autosomal recessive, Genomics England PanelApp)
- RUNX1 (RUNX family transcription factor 1): strong (autosomal dominant, Genomics England PanelApp)
- SRP72 (signal recognition particle 72): moderate (autosomal dominant, Genomics England PanelApp)
- TERC (telomerase RNA component): strong (autosomal dominant, Genomics England PanelApp)
- TERT (telomerase reverse transcriptase): strong (autosomal dominant, Genomics England PanelApp); limited (autosomal dominant, Labcorp Genetics (formerly Invitae)) PMID:18763630 PMID:19147845

Shown not to apply (1):
- CHIC2 (cysteine rich hydrophobic domain 2): no known disease relationship (unknown, Ambry Genetics)
